FBH1 (Homo sapiens): relations recorded in curated interaction databases

FBH1 interacts with AARSD1 (IntAct) [PMID 25036637]; APBB1 (IntAct) [PMID 32814053]; APEX1 (BioGRID) [PMID 28986522]; ARIH1 (BioGRID) [PMID 27565346]; CACYBP (IntAct) [PMID 25036637]; CCND3 (BioGRID) [PMID 35438057]; CUL1 (IntAct/BioGRID/HPRD) [PMID 11956208, 15118074, 21145461, 23319600, 29103612]; DISC1 (IntAct) [PMID 31413325]; DSCR9 (IntAct) [PMID 35914814]; DTL (BioGRID) [PMID 23677613]; ESR1 (BioGRID) [PMID 20348541]; FKBP5 (IntAct) [PMID 25036637]; GRN (IntAct) [PMID 32814053]; HSP90AA1 (BioGRID) [PMID 22939624]; HSP90AB1 (IntAct) [PMID 22939624]; HTT (IntAct) [PMID 32814053]; ILKAP (IntAct/BioGRID) [PMID 26496610]; MLF1 (IntAct) [PMID 25036637]; MRRF (IntAct/BioGRID) [PMID 26496610]; MYC (BioGRID) [PMID 35438057]; NUDCD3 (IntAct) [PMID 25036637]; PCNA (BioGRID) [PMID 23677613]; PIM2 (IntAct/HPRD) [PMID 16169070]; PRKN (BioGRID) [PMID 35256949]; PRR3 (IntAct/BioGRID) [PMID 26496610].
FBH1 interacts with PTGES3 (BioGRID) [PMID 33961781]; PTGES3L-AARSD1 (IntAct) [PMID 25036637]; RAD51 (BioGRID) [PMID 23393192, 24108124, 25585578]; RALA (IntAct/BioGRID) [PMID 26496610]; RBX1 (BioGRID/HPRD) [PMID 11956208, 15118074, 33504946, 33961781]; RNF20 (BioGRID) [PMID 37230987]; RPA1 (BioGRID) [PMID 23319600, 24332808]; RPA2 (BioGRID) [PMID 23319600, 24332808]; RPA3 (BioGRID) [PMID 23319600, 24332808]; RPL13A (IntAct/HPRD) [PMID 16169070]; SKP1 (BIND/IntAct/BioGRID/HPRD) [PMID 11956208, 15118074, 23319600, 27705803, 30596474, 31130363 and 1 more]; SRC (IntAct) [PMID 23954233]; SUGT1 (IntAct) [PMID 25036637]; SYNCRIP (IntAct/BioGRID) [PMID 26496610]; TTC9C (BioGRID) [PMID 33961781]; UBC (BioGRID) [PMID 24667174]; WFS1 (IntAct) [PMID 32814053]; ZDHHC17 (IntAct/BioGRID) [PMID 24705354].
FBH1 is in a complex with CUL1 (IntAct/CORUM) [PMID 11956208, 14681455, 15118074, 15520277, 34445249]; RBX1 (IntAct/CORUM) [PMID 11956208, 14681455, 15118074, 15520277, 34445249]; SKP1 (IntAct/CORUM) [PMID 11956208, 14681455, 15118074, 15520277, 34445249].